# heart morphogenesis (GO:0003007)

Organism: Drosophila melanogaster
Source: FlyEnrichr library GO Biological Process GeneRIF
Set type: genes linked to the term through PubMed papers that mention both

Genes (9):
Dscam1, Mmp2, eve, Nedd4, Mmp1, Mlc-c, step, mir-1, aop
